deoxyribonucleoside monophosphate catabolic process
Rattus norvegicus, Gene Ontology annotations

The chemical reactions and pathways resulting in the breakdown of a deoxyribonucleoside monophosphate, a compound consisting of a nucleobase linked to a deoxyribose sugar esterified with phosphate on the sugar.

Identifier: GO:0009159
Synonyms: deoxyribonucleoside monophosphate breakdown; deoxyribonucleoside monophosphate catabolism; deoxyribonucleoside monophosphate degradation
Parent terms: is a nucleoside monophosphate catabolic process
Child terms with annotated genes: purine deoxyribonucleoside monophosphate catabolic process (11); pyrimidine deoxyribonucleoside monophosphate catabolic process (10)
Aspect: biological process
Evidence codes: IBA biological aspect of ancestor; IDA direct assay; IEA electronic annotation; ISO sequence orthology

Genes annotated directly (2):
- Dnph1 (2'-deoxynucleoside 5'-phosphate N-hydrolase 1): involved in, IDA PMID:17234634; IEA; IBA; ISO
- Hddc2 (HD domain containing 2): involved in, IEA

Further genes annotated to more specific terms (18):
- Nt5c3a (5'-nucleotidase, cytosolic IIIA)
- Dpyd (dihydropyrimidine dehydrogenase)
- Gda (guanine deaminase)
- Nt5c (5', 3'-nucleotidase, cytosolic)
- Upp1 (uridine phosphorylase 1)
- Cda (cytidine deaminase)
- Nt5c1a (5'-nucleotidase, cytosolic IA)
- Nt5c2 (5'-nucleotidase, cytosolic II)
- Ada (adenosine deaminase)
- Upp2 (uridine phosphorylase 2)
- Xdh (xanthine dehydrogenase)
- Upb1 (beta-ureidopropionase 1)
- Urah (urate (5-hydroxyiso-) hydrolase)
- Dpys (dihydropyrimidinase)
- Nt5m (5',3'-nucleotidase, mitochondrial)
- Pnp (purine nucleoside phosphorylase)
- Tymp (thymidine phosphorylase)
- Urad (ureidoimidazoline (2-oxo-4-hydroxy-4-carboxy-5-) decarboxylase)
